oxaloacetate metabolic process
Rattus norvegicus, Gene Ontology annotations

The chemical reactions and pathways involving oxaloacetate, the anion of oxobutanedioic acid, an important intermediate in metabolism, especially as a component of the TCA cycle.

Identifier: GO:0006107
Synonyms: oxaloacetate metabolism
Parent terms: is a dicarboxylic acid metabolic process
Aspect: biological process
Evidence codes: IBA biological aspect of ancestor; IDA direct assay; IEA electronic annotation; ISO sequence orthology; ISS sequence or structural similarity

Genes annotated directly (10):
- Got2 (glutamic-oxaloacetic transaminase 2): acts upstream of or within, ISO | involved in, IDA PMID:16489927; IEA
- Mdh1 (malate dehydrogenase 1): involved in, IDA PMID:17447164; IBA
- Fahd2a (fumarylacetoacetate hydrolase domain containing 2A): involved in, ISS; ISO
- Fahd1 (fumarylacetoacetate hydrolase domain containing 1): involved in, ISS; IEA; ISO
- Got1 (glutamic-oxaloacetic transaminase 1): acts upstream of or within, ISO | involved in, IDA PMID:16489927; IEA
- Acly (ATP citrate lyase): involved in, IDA PMID:5820645; ISO
- Pck1 (phosphoenolpyruvate carboxykinase 1): involved in, IDA PMID:16125296; IDA PMID:26322521; IDA PMID:26709450; IDA PMID:30193097; 6 more
- Cs (citrate synthase): involved in, IDA PMID:818082
- Nit2 (nitrilase family, member 2): involved in, IBA
- Pck2 (phosphoenolpyruvate carboxykinase 2 (mitochondrial)): involved in, IDA PMID:6049928
